GO Biological Process Annotations 2023
Organism: Homo sapiens
Source: Harmonizome
curated annotations of genes with biological processes

BAG4, C11orf65, LMAN1, LRRK2, SIAH3 (negative regulation of protein targeting to mitochondrion; Any process that stops, prevents or reduces the frequency, rate or extent of protein targeting to mitochondrion. (Gene Ontology, GO_1903215))
ATP2B4, THBS1 (negative regulation of nitric oxide mediated signal transduction; Any process that decreases the rate, frequency or extent of nitric oxide mediated signal transduction. Nitric oxide mediated signal transduction is a series of molecular signals mediated by the detection of nitric oxide (NO). (Gene Ontology, GO_0010751))
SLC35C1 (GDP-fucose import into Golgi lumen)
GSN, LIMA1, PIK3CA, PLEKHH2, SCIN, VIL1 (negative regulation of actin filament depolymerization; Any process that stops, prevents, or reduces the frequency, rate or extent of actin depolymerization. (Gene Ontology, GO_0030835))
CHEK1, DAB2IP, DUX4L1, FOXO4, HLA-G (negative regulation of G0 to G1 transition; A cell cycle process that stops, prevents, or reduces the rate or extent of the transition from the G0 quiescent state to the G1 phase. (Gene Ontology, GO_0070317))
DOCK4, DOCK5 (negative regulation of vascular associated smooth muscle contraction)
NPPB, NPR1 (positive regulation of renal sodium excretion; Any process that increases the amount of sodium excreted in urine over a unit of time. (Gene Ontology, GO_0035815))
FGFR2 (prostate epithelial cord arborization involved in prostate glandular acinus morphogenesis; The branching morphogenesis process in which the prostate epithelial cords branch freely to create the structure of the prostate acini. (Gene Ontology, GO_0060527))
PAOX (spermidine catabolic process; The chemical reactions and pathways resulting in the breakdown of spermidine, N-(3-aminopropyl)-1,4-diaminobutane. (Gene Ontology, GO_0046203))
CD34, ISL1, LILRA2, TSLP (positive regulation of macrophage colony-stimulating factor production; Any process that activates or increases the frequency, rate or extent of macrophage colony-stimulating factor production. (Gene Ontology, GO_1901258))
EGR2 (rhombomere 5 structural organization)
ABCA2, CRTAP, EGR1, P3H1, PPIB (regulation of post-translational protein modification; Any process that modulates the frequency, rate or extent of post-translational protein modification. (Gene Ontology, GO_1901873))
CYP4F11, CYP4F12, CYP4F2 (phylloquinone catabolic process; The chemical reactions and pathways resulting in the breakdown of phylloquinone, vitamin K1, a quinone-derived compound synthesized by green plants. (Gene Ontology, GO_0042376))
KDF1, SFN, TP63 (regulation of epidermal cell division; Any process that modulates the frequency, rate or extent of the physical partitioning and separation of an epidermal cell into daughter cells. An epidermal cell is any of the cells that make up the epidermis. (Gene Ontology, GO_0010482))
KMT2D (beta-catenin-TCF complex assembly)
EDN1, EDN3, EXOC3L1 (peptide secretion; The controlled release of a peptide from a cell or a tissue. (Gene Ontology, GO_0002790))
ADD1, PTPN23 (positive regulation of adherens junction organization; Any process that activates or increases the frequency, rate or extent of adherens junction organization. (Gene Ontology, GO_1903393))
ECE1, EDN1, EDN2, EDN3, NOS3 (regulation of systemic arterial blood pressure by endothelin; The process in which endothelin modulates the force with which blood passes through the circulatory system. Endothelin is a hormone that is released by the endothelium, and it is a vasoconstrictor. (Gene Ontology, GO_0003100))
ZC3H12A (cellular response to ionomycin)
DNAJC3 (positive regulation of translation initiation in response to endoplasmic reticulum stress)
ACVR1 (endocardial cushion cell fate commitment; The commitment of a cell to an endocardial cushion cell fate and its capacity to differentiate into an endocardial cushion cell. (Gene Ontology, GO_0061445))
HLA-DOA, HLA-DOB (negative regulation of antigen processing and presentation of peptide antigen via MHC class II; Any process that stops, prevents, or reduces the frequency, rate, or extent of antigen processing and presentation of peptide antigen via MHC class II. (Gene Ontology, GO_0002587))
CEACAM1, TGFB1 (negative regulation of natural killer cell mediated cytotoxicity directed against tumor cell target)
MEX3D, ZNF385A (mRNA localization resulting in post-transcriptional regulation of gene expression; Any process that modulates the frequency, rate or extent of gene expression after the production of a mRNA transcript by its transport into, or maintainance in, a specific location within the cell. (Gene Ontology, GO_0010609))
SARS1, SARS2 (seryl-tRNA aminoacylation; The process of coupling serine to seryl-tRNA, catalyzed by seryl-tRNA synthetase. In tRNA aminoacylation, the amino acid is first activated by linkage to AMP and then transferred to either the 2'- or the 3'-hydroxyl group of the 3'-adenosine residue of the tRNA. (Gene Ontology, GO_0006434))
BCL10, CD86, IL17F (positive regulation of lymphotoxin A production; Any process that activates or increases the frequency, rate, or extent of lymphotoxin A production. (Gene Ontology, GO_0032761))
ANGPT1, ANGPT2, CD34, OXSR1, PECAM1, TEK (glomerulus vasculature development; The biological process whose specific outcome is the progression of a glomerulus vasculature from an initial condition to its mature state. This process begins with the formation of the glomerulus vasculature and ends with the mature structure. The glomerulus vasculature is composed of the tubule structures that carry blood or lymph in the glomerulus. (Gene Ontology, GO_0072012))
SLC40A1 (iron ion export across plasma membrane)
TBX18 (negative regulation of canonical Wnt signaling pathway involved in neural plate anterior/posterior pattern formation; Any process that decreases the rate, frequency, or extent of the Wnt signaling pathway through beta-catenin in the anterior end of the neural plate. This regulation sets up a Wnt signaling gradient along the anterior/posterior axis. (Gene Ontology, GO_0060829))
TCF21 (bronchiole development; The biological process whose specific outcome is the progression of a bronchiole from an initial condition to its mature state. This process begins with the formation of the bronchiole and ends with the mature structure. A bronchiole is the first airway branch that no longer contains cartilage; it is a branch of the bronchi. (Gene Ontology, GO_0060435))
